Deinococcus radiodurans R1 = ATCC 13939 = DSM 20539: curated Gene Ontology annotations
Source: UniProt-GOA
Evidence codes: EXP inferred from experiment; IDA direct assay; IEP expression pattern; IMP mutant phenotype; IPI physical interaction; ISS sequence or structural similarity; ND no data

DNA damage response (biological process, GO:0006974)
- ddrC (DNA damage response protein C): involved in, IEP PMID:15454524
- ddrD (DNA damage response protein D): involved in, IEP PMID:15454524

DNA protection (biological process, GO:0042262)
- DR_0282 (Branched-chain amino acid ABC transporter, permease protein): involved in, IDA PMID:21511764

DNA repair (biological process, GO:0006281)
- pprA (DNA repair protein PprA): involved in, IMP PMID:15454524
- ddrB (Single-stranded DNA-binding protein DdrB): involved in, IMP PMID:15454524
- ddrA (Single-stranded DNA-binding protein DdrA): involved in, IMP PMID:15454524

DNA transposition (biological process, GO:0006313)
- tnpA (ISDra2 transposase TnpA): involved in, IDA PMID:20090938

L-proline catabolic process (biological process, GO:0006562)
- DR_0814 (Proline dehydrogenase): involved in, IDA PMID:23151026

biological_process (biological process, GO:0008150)
- DR_1987 (Uncharacterized protein DR_1987): involved in, ND

cellular response to desiccation (biological process, GO:0071465)
- pprA: involved in, IEP PMID:15454524
- ddrB: involved in, IEP PMID:15454524
- ddrA: involved in, IEP PMID:15454524
- ddrC: involved in, IEP PMID:15454524
- ddrD: involved in, IEP PMID:15454524

cellular response to gamma radiation (biological process, GO:0071480)
- pprA: involved in, IEP PMID:15454524
- ddrB: involved in, IEP PMID:15454524
- ddrA: involved in, IEP PMID:15454524
- ddrC: involved in, IEP PMID:15454524
- ddrD: involved in, IEP PMID:15454524

coenzyme A catabolic process (biological process, GO:0015938)
- DR_1184 (Nudix hydrolase DR_1184): involved in, ISS

double-strand break repair (biological process, GO:0006302)
- recA (Protein RecA): involved in, IMP PMID:20090937
- recR (Recombination protein RecR): involved in, IMP PMID:20090937
- recO (DNA repair protein RecO): involved in, IMP PMID:20090937
- recF (DNA replication and repair protein RecF): involved in, IMP PMID:20090937

double-strand break repair via nonhomologous end joining (biological process, GO:0006303)
- pprA: involved in, IDA PMID:15458422

double-strand break repair via single-strand annealing (biological process, GO:0045002)
- ddrB: involved in, IDA PMID:21968057

glycerol metabolic process (biological process, GO:0006071)
- glpK (Glycerol kinase): involved in, ISS

interstrand cross-link repair (biological process, GO:0036297)
- DR_0756 (Gcp-like domain-containing protein): involved in, IMP PMID:23239186

isoprenoid biosynthetic process (biological process, GO:0008299)
- DR_1395 (Geranylgeranyl diphosphate synthase): involved in, IMP PMID:24151908

negative regulation of phosphate metabolic process (biological process, GO:0045936)
- phoU (Phosphate-specific transport system accessory protein PhoU homolog): involved in, ISS

negative regulation of phosphate transmembrane transport (biological process, GO:2000186)
- phoU: involved in, ISS

nitric oxide biosynthetic process (biological process, GO:0006809)
- nos (Nitric oxide synthase oxygenase): involved in, IDA PMID:11756668

nucleotide metabolic process (biological process, GO:0009117)
- DR_0079 (Nudix hydrolase DR_0079): involved in, IDA PMID:15162484; involved in, IDA PMID:18512963

propionate catabolic process (biological process, GO:0019543)
- acn (Aconitate hydratase A): involved in, ISS

tricarboxylic acid cycle (biological process, GO:0006099)
- acn: involved in, ISS

(3S)-3-hydroxyacyl-CoA dehydrogenase (NAD+) activity (molecular function, GO:0003857)
- DR_2477 (Probable 3-hydroxyacyl-CoA dehydrogenase): enables, ISS

(S)-2-(5-amino-1-(5-phospho-D-ribosyl)imidazole-4-carboxamido) succinate lyase (fumarate-forming) activity (molecular function, GO:0070626)
- purB (Adenylosuccinate lyase): enables, ISS

2',3'-cyclic-nucleotide 2'-phosphodiesterase activity (molecular function, GO:0008663)
- DR_1281 (Phosphatase/phosphodiesterase DR_1281): enables, EXP PMID:17847097

2-methylisocitrate dehydratase activity (molecular function, GO:0047456)
- acn: enables, ISS

4 iron, 4 sulfur cluster binding (molecular function, GO:0051539)
- acn: enables, ISS

5'-3' DNA helicase activity (molecular function, GO:0043139)
- recD2 (ATP-dependent RecD2 DNA helicase): enables, IDA PMID:18668125; enables, IDA PMID:19490894; enables, IDA PMID:15466873

8-oxo-7,8-dihydroguanosine triphosphate pyrophosphatase activity (molecular function, GO:0008413)
- DR_1025 (Nudix hydrolase DR_1025): enables, EXP PMID:23481913

ATP hydrolysis activity (molecular function, GO:0016887)
- recD2: enables, EXP PMID:19490894; enables, EXP PMID:18668125; enables, EXP PMID:15466873

ATP-dependent activity, acting on DNA (molecular function, GO:0008094)
- recD2: enables, IDA PMID:15466873

ATP:3'-cytidine-cytidine-tRNA adenylyltransferase activity (molecular function, GO:0052929)
- DR_1191 (A-adding tRNA nucleotidyltransferase): enables, EXP PMID:12370185

CC tRNA cytidylyltransferase activity (molecular function, GO:0052927)
- DR_0983 (CC-adding tRNA nucleotidyltransferase): enables, EXP PMID:12370185

DNA binding (molecular function, GO:0003677)
- recD2: enables, IDA PMID:15466873

FAD binding (molecular function, GO:0071949)
- DR_0814: enables, IDA PMID:23151026

L-lactate dehydrogenase (NAD+) activity (molecular function, GO:0004459)
- ldh (L-lactate dehydrogenase): enables, EXP PMID:17936781

N6-(1,2-dicarboxyethyl)AMP AMP-lyase (fumarate-forming) activity (molecular function, GO:0004018)
- purB: enables, ISS

NADH dehydrogenase (quinone) (non-electrogenic) activity (molecular function, GO:0050136)
- DR_A0214 (NAD(P)H dehydrogenase (quinone)): enables, ISS

NADPH dehydrogenase (quinone) activity (molecular function, GO:0008753)
- DR_A0214: enables, ISS

O-succinylbenzoate synthase activity (molecular function, GO:0043748)
- DR_0044 (N-succinylamino acid racemase): enables, EXP PMID:24872444

S-methyl-5-thioadenosine phosphorylase activity (molecular function, GO:0017061)
- pgeF (Peptidoglycan editing factor PgeF): enables, ISS

aconitate hydratase activity (molecular function, GO:0003994)
- acn: enables, ISS

adenosine deaminase activity (molecular function, GO:0004000)
- pgeF: enables, ISS

catalase activity (molecular function, GO:0004096)
- katA (Catalase): enables, IDA PMID:23365666

citrate synthase activity (molecular function, GO:0036440)
- gltA (Citrate synthase): enables, ISS

coenzyme A diphosphatase activity (molecular function, GO:0010945)
- DR_1184: enables, ISS

crossover junction DNA endonuclease activity (molecular function, GO:0008821)
- ruvC (Crossover junction endodeoxyribonuclease RuvC): enables, EXP PMID:36000732; enables, EXP PMID:35744678

damaged DNA binding (molecular function, GO:0003684)
- pprA: enables, IDA PMID:15458422

double-stranded DNA binding (molecular function, GO:0003690)
- pprA: enables, IDA PMID:15458422
- ddrB: NOT enables, IDA PMID:19515845

glycerol kinase activity (molecular function, GO:0004370)
- glpK: enables, ISS

glycine-tRNA ligase activity (molecular function, GO:0004820)
- glyQS (Glycine--tRNA ligase): enables, ISS

hydrolase activity (molecular function, GO:0016787)
- DR_0079: enables, IDA PMID:18512963; enables, IDA PMID:15162484

identical protein binding (molecular function, GO:0042802)
- recN (DNA repair protein RecN): enables, IPI with UniProtKB:Q9WXF2 PMID:23085075
- bphP (Bacteriophytochrome): enables, IPI with UniProtKB:Q9RZA4 PMID:20534495; enables, IPI with UniProtKB:Q9RZA4 PMID:24776794; enables, IPI with UniProtKB:Q9RZA4 PMID:26853942
- DR_A0188 (UvrABC system protein A): enables, IPI with UniProtKB:Q9RYW8 PMID:19368888

lactonohydrolase activity (molecular function, GO:0046573)
- DR_0930 (Phosphotriesterase, putative): enables, IDA PMID:19159332

mRNA 3'-UTR binding (molecular function, GO:0003730)
- acn: enables, ISS

mRNA binding (molecular function, GO:0003729)
- acn: enables, ISS

magnesium ion binding (molecular function, GO:0000287)
- DR_1184: enables, IDA PMID:12837785
- DR_0079: enables, IDA PMID:18512963

molecular_function (molecular function, GO:0003674)
- DR_1987: enables, ND

nitric-oxide synthase activity (molecular function, GO:0004517)
- nos: enables, IDA PMID:11756668

nucleoside triphosphate diphosphatase activity (molecular function, GO:0047429)
- DR_2231 (HAD superfamily Cof-like phosphohydrolase): enables, IDA PMID:3162430; enables, IDA PMID:21733847

oxidoreductase activity (molecular function, GO:0016491)
- DR_0861 (Phytoene dehydrogenase): enables, IDA PMID:17464079

phosphoenolpyruvate phosphatase activity (molecular function, GO:0050189)
- DR_1281: enables, EXP PMID:17847097

proline dehydrogenase activity (molecular function, GO:0004657)
- DR_0814: enables, IDA PMID:23151026

protein binding (molecular function, GO:0005515)
- rsr (RNA-binding protein RO60): enables, IPI with UniProtKB:Q9RSR1 PMID:20160119
- pnp (Polyribonucleotide nucleotidyltransferase): enables, IPI with UniProtKB:Q9RUW8 PMID:20160119

protein dimerization activity (molecular function, GO:0046983)
- glyQS: enables, ISS

protein folding chaperone (molecular function, GO:0044183)
- DR_1172 (Protein DR_1172): enables, IDA (has input UniProtKB:P13491) PMID:31012266

protein homodimerization activity (molecular function, GO:0042803)
- phoU: enables, ISS

single-stranded DNA binding (molecular function, GO:0003697)
- pprA: NOT enables, IDA PMID:15458422
- ddrB: enables, IDA PMID:19515845

superoxide dismutase activity (molecular function, GO:0004784)
- sodA (Superoxide dismutase [Mn]): enables, IDA PMID:9882685

tRNA binding (molecular function, GO:0000049)
- glnS (Glutamine--tRNA ligase): enables, EXP PMID:17284460

thiosulfate-cyanide sulfurtransferase activity (molecular function, GO:0004792)
- DR_0217 (Thiosulfate sulfurtransferase): enables, ISS

transposase activity (molecular function, GO:0004803)
- tnpA: enables, IDA PMID:20090938

triose-phosphate isomerase activity (molecular function, GO:0004807)
- tpiA (Triosephosphate isomerase): enables, EXP PMID:26206330

cell envelope (cellular component, GO:0030313)
- gspD (Secretin GspD): located in, EXP PMID:24589688; located in, EXP PMID:38072042
- slpA (Outer membrane protein SlpA): located in, EXP PMID:24589688

cell outer membrane (cellular component, GO:0009279)
- gspT (Type II secretion system cap protein GspT): located in, EXP PMID:38072042
- gspD: located in, EXP PMID:24589688; located in, EXP PMID:38072042
- gspP (Type II secretion system belt protein GspP): located in, EXP PMID:38072042
- slpA: located in, EXP PMID:35943982

cellular_component (cellular component, GO:0005575)
- DR_1987: is active in, ND

cytoplasm (cellular component, GO:0005737)
- rsr: located in, ISS
- phoU: located in, ISS

periplasmic space (cellular component, GO:0042597)
- gspD: located in, EXP PMID:38072042
